Set: TG(20:3n6/18:3(6Z,9Z,12Z)/22:2(13Z,16Z))
Species: Homo sapiens
Database: Harmonizome dataset HMDB Metabolites of Enzymes
Link: http://www.hmdb.ca/metabolites/HMDB53847
Set type: metabolite
Association: protein-metabolite associations by manual literature curation
Measurement: association by literature curation

Genes (34):
APOA1, APOA4, APOA5, APOB, APOC3, APOE, CD36, CEL, CES1, CETP, CPT1A, CPT1B, CPT2, DGAT1, DGAT2, LIPA, LIPC, LIPE, LIPF, LIPG, LPL, MGLL, MOGAT1, MOGAT2, MOGAT3,
MTTP, P4HB, PLB1, PNLIP, PNLIPRP1, PNLIPRP2, PNPLA3, PNPLA4, SLC27A1
